# preribosome, large subunit precursor

Organism: Homo sapiens
Source: Gene Ontology annotations
Aspect: cellular component
Evidence codes: IBA biological aspect of ancestor; IDA direct assay; IEA electronic annotation

A preribosomal complex consisting of 27SA, 27SB, and/or 7S pre-rRNA, 5S rRNA, ribosomal proteins including late-associating large subunit proteins, and associated proteins; a precursor of the eukaryotic cytoplasmic large ribosomal subunit.

Genes annotated directly (3):
- BOP1 (BOP1 ribosomal biogenesis factor): part of, IBA; IEA
- PES1 (pescadillo ribosomal biogenesis factor 1): part of, IDA PMID:16738141; IDA PMID:17353269; IEA
- WDR12 (WD repeat domain 12): part of, IDA PMID:17353269; IBA; IEA

Genes annotated directly: part of, IBA (12):
DDX54 EBNA1BP2 FTSJ3 MAK16 MRTO4 NIP7 NSA2 PPAN RPF1 RRS1 WDR74 ZNF622

Further genes annotated to more specific terms (2):
- CASP8 (caspase 8)
- NOC2L (NOC2 like nucleolar associated transcriptional repressor)

Identifier: GO:0030687
Parent terms: is a preribosome
Child terms with annotated genes: Noc1p-Noc2p complex (2); Noc2p-Noc3p complex (1)
